Organism: Homo sapiens
Source: Enrichr library GWAS Catalog 2025
Set type: genes mapped to variants associated with a trait
Resource: https://www.ebi.ac.uk/gwas

Genes (31):
- TCF4 (transcription factor 4)
- LEKR1 (leucine, glutamate and lysine rich 1)
- AKT3 (AKT serine/threonine kinase 3)
- UCHL3 (ubiquitin C-terminal hydrolase L3)
- COMMD6 (COMM domain containing 6)
- IRF8 (interferon regulatory factor 8)
- HS6ST3 (heparan sulfate 6-O-sulfotransferase 3)
- TNFRSF13B (TNF receptor superfamily member 13B)
- TAB2 (TGF-beta activated kinase 1 (MAP3K7) binding protein 2)
- MYSM1 (Myb like, SWIRM and MPN domains 1)
- VEPH1 (ventricular zone expressed PH domain containing 1)
- MPRIP (myosin phosphatase Rho interacting protein)
- CCDC68 (coiled-coil domain containing 68)
- ZBTB18 (zinc finger and BTB domain containing 18)
- TBC1D4 (TBC1 domain family member 4)
- KLHDC7A (kelch domain containing 7A)
- TENM2 (teneurin transmembrane protein 2)
- VSTM2B (V-set and transmembrane domain containing 2B)
- RBFOX1 (RNA binding fox-1 homolog 1)
- PLXDC2 (plexin domain containing 2)
- CREB5 (cAMP responsive element binding protein 5)
- MRPS15 (mitochondrial ribosomal protein S15)
- OSCP1 (organic solute carrier partner 1)
- KCNK1 (potassium two pore domain channel subfamily K member 1)
- CCNL1 (cyclin L1)
- INSR (insulin receptor)
- ARHGAP22 (Rho GTPase activating protein 22)
- TNFSF4 (TNF superfamily member 4)
- IGSF21 (immunoglobin superfamily member 21)
- GRAMD2B (GRAM domain containing 2B)
- MYT1L (myelin transcription factor 1 like)

Set: DIABETIC RETINOPATHY
